Disease: Vulto-van Silfout-de Vries syndrome
Species: Xenopus laevis
Database: Alliance of Genome Resources disease annotations
Description: An autosomal dominant intellectual developmental disorder characterized by delayed psychomotor development, poor expressive speech, and behavioral abnormalities that has material basis in an autosomal dominant mutation of the DEAF1 gene on chromosome 11p15.5.
Identifier: DOID:0070054
Synonyms: autosomal dominant mental retardation 24; autosomal dominant non-syndromic intellectual disability 24; IDDISBAS; intellectual developmental disorder with impaired expressive speech and behavioral abnormalities, with or without seizures; INTELLECTUAL DISABILITY, AUTOSOMAL DOMINANT 24; MRD24
Parent terms: is a autosomal dominant intellectual developmental disorder
Evidence codes: IEA electronic annotation

Associated genes (1):
- deaf1.L (DEAF1 transcription factor L homeolog): implicated via orthology, IEA based on DEAF1 (Hsa)
